Cell type: Dendritic cell, Colon
Species: Mus musculus
Database: CellMarker 2.0
Cell Ontology: CL:2000097
Papers: Commensal microbiota drive the functional diversification of colon macrophages. Mucosal immunology 2019 (PMID 31772323)
Tissue: Colon
Condition: normal

Marker genes (4):
- Zbtb46 (zinc finger and BTB domain containing 46): experiment (PMID 31772323)
- Kit (Kit proto-oncogene receptor tyrosine kinase): experiment (PMID 31772323)
- Itgae (integrin alpha E, epithelial-associated): experiment (PMID 31772323)
- Flt3 (FMS-like tyrosine kinase 3): experiment (PMID 31772323)
